# autophagic cell death

Organism: Dictyostelium discoideum
Source: Gene Ontology annotations
Aspect: biological process
Evidence codes: IMP mutant phenotype

A form of programmed cell death that is accompanied by the formation of autophagosomes. Autophagic cell death is characterized by lack of chromatin condensation and massive vacuolization of the cytoplasm, with little or no uptake by phagocytic cells.

Genes annotated directly (8):
- rab2A (Rab GTPase): acts upstream of or within, IMP PMID:25157910
- talB (hypothetical protein): acts upstream of or within, IMP PMID:19133302
- stlB (beta-ketoacyl synthase family protein): acts upstream of or within, IMP PMID:25518941
- iplA (Ca2+ channel): acts upstream of or within, IMP PMID:18077554
- dhkM (HisK family protein kinase): acts upstream of or within, IMP PMID:20375146
- vmp1 (TMEM49 family protein): acts upstream of or within, IMP PMID:20009561
- gbfA (G-box binding factor): acts upstream of or within, IMP PMID:19133302
- atg1 (ULK family protein kinase): involved in, IMP PMID:15358773

Identifier: GO:0048102
Synonyms: programmed cell death by macroautophagy
Parent terms: is a programmed cell death
